purR-2 iModulon
Salmonella enterica Typhimurium LT2, iModulonDB, dataset core

Regulator: purR
Category: Uncharacterized
Overlap with the known regulon: precision 14%, recall 71%
Method: independent component analysis of an RNA expression compendium
Expression variance explained: 0.45%

Member genes:
- carA (STM0066): carbamoyl-phosphate synthetase, glutamine-hydrolysing small subunit [Nucleotide transport and metabolism]
- carB (STM0067): carbamoyl-phosphate synthase, large subunit [Nucleotide transport and metabolism]
- uraA (STM2497): NCS2 family uracil transport protein [Nucleotide transport and metabolism]
- STM3333: putative purine-cytosine permease [Nucleotide transport and metabolism]
- pyrE (STM3733): orotate phosphoribosyltransferase [Nucleotide transport and metabolism]
- pyrI (STM4459): aspartate carbamoyltransferase, regulatory subunit [Nucleotide transport and metabolism]
- pyrB (STM4460): aspartate carbamoyltransferase, catalytic subunit [Nucleotide transport and metabolism]
